GO term: phospholipid catabolic process
Species: Candida dubliniensis CD36
Database: Gene Ontology annotations
Description: The chemical reactions and pathways resulting in the breakdown of phospholipids, any lipid containing phosphoric acid as a mono- or diester.
Identifier: GO:0009395
Synonyms: phospholipid breakdown; phospholipid catabolism; phospholipid degradation
Parent terms: is a phospholipid metabolic process; is a lipid catabolic process; is a organophosphate catabolic process
Aspect: biological process
Evidence codes: IEA electronic annotation

Genes annotated directly: acts upstream of or within, IEA (6):
- PLB1 (Plb1p)
- PLB2 (Plb2p)
- PLB3 (lysophospholipase)
- PLB4.5 (Plb4.5p)
- PLB5 (Plb5p)
- SPO1 (putative carboxylic ester hydrolase)
